# osmosensory signaling pathway

Organism: Gallus gallus
Source: Gene Ontology annotations
Aspect: biological process
Evidence codes: IBA biological aspect of ancestor; IEA electronic annotation

The series of molecular signals initiated in response to osmotic change.

Genes annotated directly (3):
- ATP1A1 (ATPase Na+/K+ transporting subunit alpha 1): involved in, IEA
- TRPV4 (transient receptor potential cation channel subfamily V member 4): involved in, IBA
- TRPV3 (transient receptor potential cation channel subfamily V member 3): involved in, IBA

Identifier: GO:0007231
Synonyms: osmolarity sensing; osmolarity sensing signaling pathway; osmolarity sensing signalling pathway; osmosensory signal transduction; osmosensory signalling pathway; signal transduction during osmotic stress
Parent terms: is a intracellular signal transduction; is a cellular response to osmotic stress
